Factor: SNAI1 (snail family transcriptional repressor 1)
Species: Homo sapiens
Database: GTRD 20.06
Method: at least one ChIP-seq meta-cluster of the factor in the promoter, -1000 to +100 bp from the transcription start site

Bound genes (563):
AAAS, ABHD18, ABR, AC006026.3, AC010327.5, AC022509.4, AC023310.4, AC025162.2, AC093249.2, AC135048.3, AC142472.1, ACLY, ACOX3, ACP2, ACTMAP, ACTR6, ADAMTS6, ADCK5, ADIRF, AGPAT3, AGPS, AGPS-DT, AHSA1, AIDA, AKT1S1,
AL118558.3, AL139246.5, AL139412.1, AL161772.1, AL356019.1, AL365436.2, AL592071.1, AMZ2P1, ANKHD1, ANKHD1-DT, ANKHD1-EIF4EBP3, AP001412.1, APH1B, ARRDC3, ARV1, ASCC2, ASTL, ATAD2, ATF2, ATG4D, ATL1, ATP5PB, ATP6V0E2, ATP6V0E2-AS1, BAG6,
BANP, BCLAF1, BOP1, BRD8, BROX, BSPRY, BTF3L4, C11orf52, C12orf76, C17orf75, C1orf174, C2orf15, C6orf52, CADPS2, CAPN10, CAPZA2, CAST, CCAR2, CCDC146, CCDC6, CCT3, CDRT15P3, CEP95, CFAP20, CFAP418,
CFAP65-AS1, CFAP99, CHAC1, CIRBP, CLDN7, CNBD2, COL4A2, COQ7, COQ7-DT, CRELD1, CROCCP2, CSNK2A1, CU104787.1, CUL4A, CYB5D1, CYP2D6, DDR1, DDX18, DDX5, DEAF1, DEDD2, DEGS2, DGKA, DMPK, DNAAF19,
DPH7, DRC10, DSTYK, DUSP6, DUX4, DUX4L18, EDC3, EEF1G, EFTUD2, EHD1, EIF2S2, EIF3E, ELOA3D, EMX1, ENSG00000186301, ENSG00000214439, ENSG00000215156, ENSG00000215158, ENSG00000218226, ENSG00000221990, ENSG00000223734, ENSG00000224157, ENSG00000224807, ENSG00000225813, ENSG00000228799,
ENSG00000228903, ENSG00000230021, ENSG00000244560, ENSG00000244619, ENSG00000244879, ENSG00000245958, ENSG00000248121, ENSG00000248861, ENSG00000250231, ENSG00000250519, ENSG00000250666, ENSG00000253603, ENSG00000257135, ENSG00000257489, ENSG00000257622, ENSG00000258048, ENSG00000258404, ENSG00000260927, ENSG00000262302, ENSG00000263212, ENSG00000263963, ENSG00000265257, ENSG00000267314, ENSG00000267740, ENSG00000270562,
ENSG00000272734, ENSG00000272933, ENSG00000273297, ENSG00000274760, ENSG00000274827, ENSG00000275359, ENSG00000275945, ENSG00000279487, ENSG00000280046, ENSG00000280161, ENSG00000280363, ENSG00000280575, ENSG00000282870, ENSG00000283299, ENTPD8, EPB41L5, EPG5, EPS8L2, ERAP1, ESPN, ESRP2, FA2H, FAM174A, FAM174A-DT, FAM174B,
FAM187A, FAM229B, FBP1, FDPS, FGD4, FKBP10, FNTB, FOXA1, FOXP1, FRMD5, G3BP1, G3BP2, GABPB1, GANC, GBA1, GCA, GLRX, GNAL, GOLT1A, GPR107, GRB7, GRHL2, GRHL2-DT, GRHL3, GSE1,
GSK3A, GSTCD, GTF2IP12, H3-3B, HAUS5, HEXA, HEXA-AS1, HEXIM1, HIGD2A, HMBOX1, HNRNPL, HOMER1, HSBP1L1, HSD17B11, HYPK, IER5L, IFNAR1, IFRD2, IGLV6-57, IK, IL15, IL15RA, IL17C, INTS12, INTS14,
INTS4, INTS9, ISG20, ITGA3, ITGB4, JADE1, JUP, KANK2, KANK3, KCNQ1, KDF1, KIAA1671, KIF18A, KIF20A, KLHDC4, KLHL36, KMT2A, KRR1, KSR2, LAMA3, LAMA5, LAPTM4A, LARGE2, LCN15, LERFS,
LFNG, LINC00957, LINC01342, LINC02142, LINC02901, LLGL2, LNX1, LOC100652758, LOC124900222, LOC124900562, LOC124901165, LRIG2, LRIG2-DT, LSR, MAGOHB, MAL2, MAN2A2, MAP3K11, MAP4K5, MAPRE2, MARCHF9, MBP, MCCC1, MCM3, MCM7,
ME3, MED16, MED4, METTL15, METTL2A, METTL2B, MFAP1, MFSD8, MGAT1, MGRN1, MIEF2, MIR1302-3, MIR3621, MIR375, MIR4531, MIR4648, MIR7-3, MIR7-3HG, MIR8078, MIR933, MLLT3, MMP15, MOCS2-DT, MRPL1, MRPL38,
MRPL43, MRPL57, MSMP, MT-ATP6, MT-ATP8, MT-CO1, MT-CO3, MT-CYB, MT-ND1, MT-ND4, MT-ND4L, MT-ND5, MT-ND6, MT-RNR1, MT-RNR2, MT-TA, MT-TC, MT-TD, MT-TE, MT-TF, MT-TH, MT-TK, MT-TL1, MT-TL2, MT-TN,
MT-TQ, MT-TR, MT-TS1, MT-TS2, MT-TT, MT-TV, MT-TW, MT-TY, MTCO3P12, MTERF4, MTND1P15, MTND5P11, MUC6, MYO5B, NAA38, NAA60, NASP, NBPF1, NDC1, NDUFA11, NDUFA2, NDUFA9, NDUFC1, NDUFV2, NEDD9,
NELFA, NFATC4, NFE2L2, NFKB1, NFKBIA, NIPAL3, NME1, NME1-NME2, NOL4L, NOMO3, NOP16, NOSIP, NPDC1, NPEPPS, NPEPPSP1, NR1H3, NUDT14, OAS1, ODC1, OSGEPL1, OSGEPL1-AS1, P3H4, PADI2, PALD1, PAWR,
PAXIP1, PCDH12, PCGF1, PCID2, PCLAF, PDE4C, PEX12, PGAM5, PGD, PGM3, PHF14, PI4K2B, PICART1, PICK1, PIM1, PITPNM1, PLCB4, PLEC, PLPP5, POC5, POLR1B, POLR1H, POLR1HASP, POU6F1, PPIB,
PPIG, PPP3CB, PPP3CB-AS1, PRAMEF31P, PRKCH, PRMT5, PRMT5-DT, PRPSAP2, PRR15L, PRR27, PRRG2, PRSS37, PSTK, PTBP1, PYM1, R3HDM1, RAB11A, RAB3IP, RAB3IP-DT, RABGGTB, RBBP4, RDH13, REPIN1, RNA5SP162, RNA5SP210,
RNF19A, ROCK1P1, RPL18A, RPL5, RPS13P8, RPS20, RPS6, SCAI, SCAMP2, SCAND1, SEC11C, SEC22B, SEC23B, SEL1L3, SELENOT, SEMA4B, SEPTIN9, SERINC4, SET, SFT2D2, SHC2, SHTN1, SIN3A, SKA3, SLC22A23,
SLC22A31, SLC24A1, SLC28A2-AS1, SLC30A10, SLC68A1, SMAD3, SMG9, SNAI1, SNORA80B, SNORD12C, SNORD45A, SNORD54, SNRPA, SNX16, SNX8, SOD2, SPANXB1, SRBD1, SRD5A3-AS1, SSBP1, SSBP3P5, STARD10, STAT6, STPG1, STRBP,
STX16, STX16-NPEPL1, SULT2B1, SYCE3, SYT8, TACC3, TAF3, TBC1D17, TBC1D19, TDRKH, TDRKH-AS1, TFRC, TIMM44, TJP2, TM7SF3, TMC4, TMEM101, TMEM125, TMEM129, TMEM165, TMEM184A, TMEM80, TMEM87A, TMEM87B, TNPO3,
TOB1, TOR1AIP1, TPCN1, TPI1P2, TRAF4, TRIM8, TRIP4, TRMT44, TSACC, TSGA10, TSLIG1, TSPAN31, TTC13, TTC6, TUFT1, TWNK, TXNDC12, UACA, UBE2M, UBP1, UBXN2B, ULK3, UNC5B-AS1, UQCC6, USP17L24,
USP48, VIPAS39, VMAC, VPS13C, VPS26C, WASH3P, WDR11, WDR11-DT, WDR77, WEE2-AS1, WRAP53, WSCD1, WTAP, YAP1, YAP1-DT, YJU2, Y_RNA, ZC3H10, ZFAS1, ZFYVE28, ZNF133, ZNF14, ZNF223, ZNF225, ZNF225-AS1,
ZNF233, ZNF354B, ZNF358, ZNF526, ZNF629, ZNF687, ZNF749, ZNF775, ZNF785, ZNFX1, ZRANB3, ZSCAN16, ZSCAN25
